Relations of Homo sapiens MICALL1 in MSigDB transcription factor motif sets, through Pathway Commons

MICALL1 has its expression controlled by AR; ATF3; ESR1; JUN; MAZ.